Organism: Saccharomyces cerevisiae S288C
Source: Gene Ontology annotations
Aspect: biological process
Evidence codes: IDA direct assay

Genes annotated directly (1):
- SPT16 (chromatin-remodeling protein SPT16): involved in, IDA PMID:31582854

Further genes annotated to more specific terms (5):
CDC28 NDJ1 RAD61 SGO1 SPO13

GO term: regulation of sister chromatid cohesion
Any process that modulates the frequency, rate or extent of sister chromatid cohesion.
Identifier: GO:0007063
Parent terms: is a regulation of cell cycle process; is a regulation of chromosome organization
Regulates: regulates sister chromatid cohesion
Child terms with annotated genes: regulation of maintenance of sister chromatid cohesion (3); negative regulation of sister chromatid cohesion (2); positive regulation of sister chromatid cohesion (3); regulation of centromeric sister chromatid cohesion (1)
